microRNA set: hsa04320 Dorso ventral axis formation
Species: Homo sapiens
Database: miEAA, miRWalk Pathways mature

microRNAs (87):
- hsa-miR-378a-3p
- hsa-miR-18a-3p
- hsa-miR-769-5p
- hsa-miR-449a
- hsa-miR-766-3p
- hsa-let-7a-5p
- hsa-miR-183-5p
- hsa-miR-101-3p
- hsa-miR-218-5p
- hsa-miR-92b-3p
- hsa-miR-155-5p
- hsa-miR-17-5p
- hsa-miR-296-3p
- hsa-miR-27b-3p
- hsa-miR-622
- hsa-miR-433-3p
- hsa-miR-542-5p
- hsa-miR-92a-3p
- hsa-miR-1-3p
- hsa-miR-10a-5p
- hsa-miR-106a-5p
- hsa-miR-25-3p
- hsa-miR-124-3p
- hsa-miR-744-5p
- hsa-miR-335-5p
- hsa-miR-31-5p
- hsa-miR-128-3p
- hsa-miR-10b-5p
- hsa-miR-483-5p
- hsa-miR-96-5p
- hsa-miR-217-5p
- hsa-miR-99b-5p
- hsa-miR-129-5p
- hsa-miR-200b-3p
- hsa-miR-30a-5p
- hsa-miR-34a-5p
- hsa-miR-320a-3p
- hsa-miR-326
- hsa-miR-424-5p
- hsa-miR-30c-5p
- hsa-let-7c-5p
- hsa-miR-497-5p
- hsa-miR-125b-5p
- hsa-miR-130b-5p
- hsa-miR-186-5p
- hsa-miR-196a-5p
- hsa-miR-208a-3p
- hsa-miR-107
- hsa-miR-484
- hsa-miR-877-5p
- hsa-let-7b-5p
- hsa-miR-144-3p
- hsa-miR-93-3p
- hsa-miR-15b-5p
- hsa-miR-133a-3p
- hsa-miR-18a-5p
- hsa-miR-181c-5p
- hsa-miR-301b-3p
- hsa-let-7g-5p
- hsa-miR-199a-5p
- hsa-miR-21-5p
- hsa-miR-93-5p
- hsa-miR-206
- hsa-miR-7-5p
- hsa-miR-34b-3p
- hsa-miR-149-5p
- hsa-miR-126-3p
- hsa-miR-24-3p
- hsa-miR-9-5p
- hsa-miR-28-5p
- hsa-miR-151a-5p
- hsa-miR-199a-3p
- hsa-miR-193b-3p
- hsa-miR-146a-5p
- hsa-miR-99a-5p
- hsa-miR-320b
- hsa-miR-133b
- hsa-miR-100-5p
- hsa-miR-34c-5p
- hsa-miR-23b-3p
- hsa-miR-143-3p
- hsa-miR-16-5p
- hsa-miR-27a-3p
- hsa-miR-222-3p
- hsa-miR-181a-5p
- hsa-miR-150-5p
- hsa-miR-423-3p
